Disease: Peripheral neuropathic pain
Species: Homo sapiens
Database: DisGeNET, all sources
UMLS: C0458960
Class: Sign or Symptom

Score below 0.1, mostly text-mined (24):
- IL10 (interleukin 10)
- TRPV1 (transient receptor potential cation channel subfamily V member 1)
- CYP17A1 (cytochrome P450 family 17 subfamily A member 1)
- AGT (angiotensinogen)
- FXYD2 (FXYD domain containing ion transport regulator 2)
- CALCA (calcitonin related polypeptide alpha)
- FLT3 (fms related receptor tyrosine kinase 3)
- HTR2A (5-hydroxytryptamine receptor 2A)
- HTR2C (5-hydroxytryptamine receptor 2C)
- IL1A (interleukin 1 alpha)
- IL1B (interleukin 1 beta)
- KPNB1 (karyopherin subunit beta 1)
- NOS2 (nitric oxide synthase 2)
- NTS (neurotensin)
- ABCB1 (ATP binding cassette subfamily B member 1)
- SERPINA1 (serpin family A member 1)
- TAC1 (tachykinin precursor 1)
- TYRP1 (tyrosinase related protein 1)
- TBPL1 (TATA-box binding protein like 1)
- SIGMAR1 (sigma receptor chaperone 1)
- CNTNAP2 (contactin associated protein 2)
- TNFRSF12A (TNF receptor superfamily member 12A)
- AMBRA1 (autophagy and beclin 1 regulator 1)
- MIR30B (microRNA 30b)
